Organism: Homo sapiens
Source: miEAA, GO Annotations indirect mature

microRNAs (563):
hsa-let-7f-5p hsa-miR-103a-3p hsa-miR-106a-3p hsa-miR-106a-5p hsa-miR-106b-5p hsa-miR-107 hsa-miR-10a-5p hsa-miR-1180-5p hsa-miR-1193 hsa-miR-1200 hsa-miR-1207-3p hsa-miR-122-5p hsa-miR-1226-5p hsa-miR-1228-3p hsa-miR-1229-3p hsa-miR-122b-5p hsa-miR-1233-5p hsa-miR-1236-3p hsa-miR-1237-3p hsa-miR-124-3p hsa-miR-1247-3p hsa-miR-1248 hsa-miR-1252-3p hsa-miR-125a-5p hsa-miR-125b-5p
hsa-miR-126-3p hsa-miR-126-5p hsa-miR-1267 hsa-miR-1271-5p hsa-miR-1273h-5p hsa-miR-1277-5p hsa-miR-1278 hsa-miR-129-5p hsa-miR-1290 hsa-miR-1294 hsa-miR-1296-5p hsa-miR-1297 hsa-miR-1299 hsa-miR-1303 hsa-miR-1304-3p hsa-miR-1305 hsa-miR-1306-5p hsa-miR-130a-5p hsa-miR-1321 hsa-miR-1323 hsa-miR-1343-3p hsa-miR-138-2-3p hsa-miR-140-5p hsa-miR-141-5p hsa-miR-142-3p
hsa-miR-142-5p hsa-miR-145-5p hsa-miR-148a-3p hsa-miR-149-3p hsa-miR-149-5p hsa-miR-150-5p hsa-miR-152-3p hsa-miR-1537-3p hsa-miR-155-5p hsa-miR-15a-3p hsa-miR-15a-5p hsa-miR-15b-3p hsa-miR-16-1-3p hsa-miR-16-5p hsa-miR-17-5p hsa-miR-181a-5p hsa-miR-181b-2-3p hsa-miR-181b-3p hsa-miR-181b-5p hsa-miR-181c-5p hsa-miR-181d-5p hsa-miR-1827 hsa-miR-183-5p hsa-miR-186-3p hsa-miR-186-5p
hsa-miR-18a-3p hsa-miR-190a-3p hsa-miR-1910-3p hsa-miR-1911-5p hsa-miR-1913 hsa-miR-1915-3p hsa-miR-193b-3p hsa-miR-193b-5p hsa-miR-196a-5p hsa-miR-197-3p hsa-miR-1972 hsa-miR-1976 hsa-miR-198 hsa-miR-19b-3p hsa-miR-203a-5p hsa-miR-2054 hsa-miR-20a-5p hsa-miR-20b-5p hsa-miR-21-5p hsa-miR-211-3p hsa-miR-214-5p hsa-miR-218-5p hsa-miR-219b-3p hsa-miR-222-3p hsa-miR-223-3p
hsa-miR-2277-3p hsa-miR-2355-5p hsa-miR-2392 hsa-miR-23a-3p hsa-miR-23a-5p hsa-miR-23b-3p hsa-miR-23b-5p hsa-miR-23c hsa-miR-24-3p hsa-miR-2467-3p hsa-miR-25-5p hsa-miR-2682-3p hsa-miR-26a-5p hsa-miR-26b-5p hsa-miR-27b-5p hsa-miR-298 hsa-miR-29a-3p hsa-miR-29b-3p hsa-miR-29c-3p hsa-miR-302a-3p hsa-miR-302b-3p hsa-miR-302c-3p hsa-miR-302c-5p hsa-miR-302d-3p hsa-miR-302e
hsa-miR-302f hsa-miR-3064-5p hsa-miR-30a-5p hsa-miR-30b-3p hsa-miR-30b-5p hsa-miR-30c-1-3p hsa-miR-30c-2-3p hsa-miR-30c-5p hsa-miR-30d-5p hsa-miR-30e-5p hsa-miR-3116 hsa-miR-3122 hsa-miR-3125 hsa-miR-3127-3p hsa-miR-3135b hsa-miR-3136-3p hsa-miR-3149 hsa-miR-3153 hsa-miR-3157-3p hsa-miR-3158-5p hsa-miR-3159 hsa-miR-3163 hsa-miR-3173-3p hsa-miR-3174 hsa-miR-3178
hsa-miR-3182 hsa-miR-3183 hsa-miR-3187-3p hsa-miR-3192-5p hsa-miR-32-5p hsa-miR-3202 hsa-miR-324-3p hsa-miR-328-3p hsa-miR-329-3p hsa-miR-331-3p hsa-miR-335-3p hsa-miR-335-5p hsa-miR-338-3p hsa-miR-339-5p hsa-miR-33a-5p hsa-miR-345-3p hsa-miR-34a-5p hsa-miR-3612 hsa-miR-3613-3p hsa-miR-3616-3p hsa-miR-362-3p hsa-miR-3646 hsa-miR-3650 hsa-miR-3651 hsa-miR-3652
hsa-miR-3655 hsa-miR-3660 hsa-miR-3663-5p hsa-miR-3667-3p hsa-miR-3674 hsa-miR-3678-3p hsa-miR-3680-3p hsa-miR-3686 hsa-miR-3689a-3p hsa-miR-3689b-3p hsa-miR-3689c hsa-miR-3689d hsa-miR-3691-3p hsa-miR-370-5p hsa-miR-371a-5p hsa-miR-371b-5p hsa-miR-372-3p hsa-miR-372-5p hsa-miR-373-3p hsa-miR-373-5p hsa-miR-374c-5p hsa-miR-377-5p hsa-miR-378a-5p hsa-miR-3912-5p hsa-miR-3913-5p
hsa-miR-3916 hsa-miR-3924 hsa-miR-3929 hsa-miR-3940-5p hsa-miR-3941 hsa-miR-411-5p hsa-miR-421 hsa-miR-423-5p hsa-miR-425-5p hsa-miR-4255 hsa-miR-4257 hsa-miR-4262 hsa-miR-4264 hsa-miR-4267 hsa-miR-4271 hsa-miR-4279 hsa-miR-4284 hsa-miR-4287 hsa-miR-4303 hsa-miR-4310 hsa-miR-4316 hsa-miR-4319 hsa-miR-4324 hsa-miR-4329 hsa-miR-433-5p
hsa-miR-4420 hsa-miR-4428 hsa-miR-4430 hsa-miR-4433a-3p hsa-miR-4435 hsa-miR-4448 hsa-miR-4450 hsa-miR-4453 hsa-miR-4455 hsa-miR-4465 hsa-miR-4469 hsa-miR-4477b hsa-miR-4478 hsa-miR-448 hsa-miR-4481 hsa-miR-4485-5p hsa-miR-4487 hsa-miR-4495 hsa-miR-449a hsa-miR-4505 hsa-miR-4507 hsa-miR-450a-1-3p hsa-miR-450b-5p hsa-miR-451a hsa-miR-451b
hsa-miR-4520-5p hsa-miR-4524a-3p hsa-miR-4526 hsa-miR-4528 hsa-miR-4538 hsa-miR-455-5p hsa-miR-4639-5p hsa-miR-4645-5p hsa-miR-4649-3p hsa-miR-4650-5p hsa-miR-4662a-5p hsa-miR-4666a-5p hsa-miR-4673 hsa-miR-4682 hsa-miR-4685-3p hsa-miR-4688 hsa-miR-4695-5p hsa-miR-4697-3p hsa-miR-4701-5p hsa-miR-4710 hsa-miR-4716-5p hsa-miR-4721 hsa-miR-4722-3p hsa-miR-4722-5p hsa-miR-4723-3p
hsa-miR-4724-5p hsa-miR-4725-3p hsa-miR-4726-3p hsa-miR-4728-5p hsa-miR-4730 hsa-miR-4731-5p hsa-miR-4732-3p hsa-miR-4735-5p hsa-miR-4739 hsa-miR-4740-3p hsa-miR-4743-5p hsa-miR-4745-5p hsa-miR-4746-3p hsa-miR-4747-5p hsa-miR-4753-5p hsa-miR-4755-3p hsa-miR-4756-5p hsa-miR-4762-3p hsa-miR-4768-3p hsa-miR-4772-3p hsa-miR-4775 hsa-miR-4778-5p hsa-miR-4781-3p hsa-miR-4785 hsa-miR-4793-5p
hsa-miR-4794 hsa-miR-4799-5p hsa-miR-483-5p hsa-miR-484 hsa-miR-486-3p hsa-miR-489-3p hsa-miR-490-3p hsa-miR-491-5p hsa-miR-498-5p hsa-miR-5000-5p hsa-miR-5007-3p hsa-miR-5008-5p hsa-miR-501-5p hsa-miR-5011-5p hsa-miR-504-3p hsa-miR-505-3p hsa-miR-507 hsa-miR-5091 hsa-miR-511-3p hsa-miR-512-3p hsa-miR-515-5p hsa-miR-516a-5p hsa-miR-5189-3p hsa-miR-518a-5p hsa-miR-5195-3p
hsa-miR-5196-3p hsa-miR-5196-5p hsa-miR-519a-3p hsa-miR-519b-3p hsa-miR-519c-3p hsa-miR-519d-3p hsa-miR-519d-5p hsa-miR-519e-5p hsa-miR-520a-3p hsa-miR-520a-5p hsa-miR-520b-3p hsa-miR-520c-3p hsa-miR-520d-3p hsa-miR-520e-3p hsa-miR-520g-3p hsa-miR-520h hsa-miR-525-5p hsa-miR-526b-3p hsa-miR-527 hsa-miR-541-3p hsa-miR-543 hsa-miR-544b hsa-miR-548a-3p hsa-miR-548a-5p hsa-miR-548ab
hsa-miR-548ac hsa-miR-548ad-5p hsa-miR-548ae-3p hsa-miR-548ae-5p hsa-miR-548ah-3p hsa-miR-548aj-3p hsa-miR-548ak hsa-miR-548am-3p hsa-miR-548am-5p hsa-miR-548ap-5p hsa-miR-548aq-3p hsa-miR-548aq-5p hsa-miR-548ar-3p hsa-miR-548ar-5p hsa-miR-548as-5p hsa-miR-548at-3p hsa-miR-548au-5p hsa-miR-548av-5p hsa-miR-548aw hsa-miR-548ay-3p hsa-miR-548ay-5p hsa-miR-548az-3p hsa-miR-548b-5p hsa-miR-548bb-3p hsa-miR-548bb-5p
hsa-miR-548c-5p hsa-miR-548d-3p hsa-miR-548d-5p hsa-miR-548e-3p hsa-miR-548f-3p hsa-miR-548h-3p hsa-miR-548h-5p hsa-miR-548i hsa-miR-548j-3p hsa-miR-548j-5p hsa-miR-548k hsa-miR-548l hsa-miR-548o-3p hsa-miR-548o-5p hsa-miR-548s hsa-miR-548w hsa-miR-548x-3p hsa-miR-548y hsa-miR-548z hsa-miR-551b-5p hsa-miR-553 hsa-miR-557 hsa-miR-5580-3p hsa-miR-5580-5p hsa-miR-5584-5p
hsa-miR-5589-5p hsa-miR-559 hsa-miR-5590-3p hsa-miR-562 hsa-miR-568 hsa-miR-5695 hsa-miR-5697 hsa-miR-5702 hsa-miR-5739 hsa-miR-5787 hsa-miR-580-5p hsa-miR-583 hsa-miR-588 hsa-miR-590-3p hsa-miR-603 hsa-miR-605-5p hsa-miR-6073 hsa-miR-6083 hsa-miR-6086 hsa-miR-6131 hsa-miR-6132 hsa-miR-616-5p hsa-miR-622 hsa-miR-624-5p hsa-miR-627-5p
hsa-miR-633 hsa-miR-635 hsa-miR-642a-3p hsa-miR-642b-3p hsa-miR-649 hsa-miR-6499-5p hsa-miR-650 hsa-miR-6504-5p hsa-miR-6507-5p hsa-miR-651-5p hsa-miR-6510-5p hsa-miR-6511a-5p hsa-miR-6513-5p hsa-miR-6515-3p hsa-miR-653-3p hsa-miR-653-5p hsa-miR-654-5p hsa-miR-655-3p hsa-miR-660-3p hsa-miR-661 hsa-miR-664a-3p hsa-miR-664a-5p hsa-miR-665 hsa-miR-670-5p hsa-miR-671-5p
hsa-miR-6722-5p hsa-miR-6727-3p hsa-miR-6728-3p hsa-miR-6731-3p hsa-miR-6731-5p hsa-miR-6733-5p hsa-miR-6734-3p hsa-miR-6739-5p hsa-miR-6742-3p hsa-miR-6743-5p hsa-miR-6747-3p hsa-miR-6748-3p hsa-miR-6755-3p hsa-miR-6756-3p hsa-miR-6758-5p hsa-miR-6764-5p hsa-miR-6768-5p hsa-miR-6769a-5p hsa-miR-6769b-3p hsa-miR-6769b-5p hsa-miR-6774-5p hsa-miR-6778-3p hsa-miR-6778-5p hsa-miR-6779-5p hsa-miR-6780a-3p
hsa-miR-6780a-5p hsa-miR-6780b-3p hsa-miR-6780b-5p hsa-miR-6781-3p hsa-miR-6783-3p hsa-miR-6783-5p hsa-miR-6785-5p hsa-miR-6788-5p hsa-miR-6790-3p hsa-miR-6792-5p hsa-miR-6799-5p hsa-miR-6800-3p hsa-miR-6807-5p hsa-miR-6808-5p hsa-miR-6809-5p hsa-miR-6814-5p hsa-miR-6818-5p hsa-miR-6819-3p hsa-miR-6821-3p hsa-miR-6821-5p hsa-miR-6822-3p hsa-miR-6832-3p hsa-miR-6832-5p hsa-miR-6836-5p hsa-miR-6839-3p
hsa-miR-6840-3p hsa-miR-6842-3p hsa-miR-6843-3p hsa-miR-6848-3p hsa-miR-6851-5p hsa-miR-6852-5p hsa-miR-6857-5p hsa-miR-6859-5p hsa-miR-6861-3p hsa-miR-6867-3p hsa-miR-6867-5p hsa-miR-6868-3p hsa-miR-6871-5p hsa-miR-6872-3p hsa-miR-6877-3p hsa-miR-6878-5p hsa-miR-6881-3p hsa-miR-6882-5p hsa-miR-6883-5p hsa-miR-6886-3p hsa-miR-6890-3p hsa-miR-6891-5p hsa-miR-6893-5p hsa-miR-7106-5p hsa-miR-7111-3p
hsa-miR-7113-3p hsa-miR-7114-3p hsa-miR-7155-3p hsa-miR-7157-5p hsa-miR-7159-5p hsa-miR-7160-3p hsa-miR-7160-5p hsa-miR-744-5p hsa-miR-7515 hsa-miR-760 hsa-miR-769-5p hsa-miR-7845-5p hsa-miR-7854-3p hsa-miR-7856-5p hsa-miR-7977 hsa-miR-8054 hsa-miR-8057 hsa-miR-8070 hsa-miR-8085 hsa-miR-8485 hsa-miR-873-5p hsa-miR-874-3p hsa-miR-877-3p hsa-miR-887-5p hsa-miR-9-5p
hsa-miR-921 hsa-miR-924 hsa-miR-92a-2-5p hsa-miR-92a-3p hsa-miR-92b-3p hsa-miR-93-3p hsa-miR-93-5p hsa-miR-935 hsa-miR-937-5p hsa-miR-938 hsa-miR-939-3p hsa-miR-940 hsa-miR-96-5p

microRNA set: membrane protein ectodomain proteolysis (GO:0006509)
